Disease: Radiation Injuries
Species: Rattus norvegicus
Database: Rat Genome Database disease ontology annotations
Description: Harmful effects of non-experimental exposure to ionizing or non-ionizing radiation in VERTEBRATES.
Identifier: DOID:9000111
Synonyms: Radiation-induced nausea and vomiting; Radiation Injury; Radiation Sickness; Radiation Syndrome
Parent terms: is a Wounds and Injuries
Child terms with annotated genes: Radiation-Induced Neoplasms (2); Experimental Radiation Injuries (28); Cardiotoxicity (36); Radiation Nephropathy (4); radiation-induced lung injury (22)
Evidence codes: IDA direct assay; IEP expression pattern; ISO sequence orthology

Genes annotated directly (8):
- Bdnf (brain-derived neurotrophic factor): treatment, IEP PMID:24333433
- Csf2 (colony stimulating factor 2): ISO PMID:7662961
- Gpx3 (glutathione peroxidase 3): treatment, IEP PMID:20105084
- Hif1a (hypoxia inducible factor 1 subunit alpha): treatment, ISO PMID:17340073
- Il1a (interleukin 1 alpha): IEP PMID:7938676
- Mir122 (microRNA 122): ISO from CTD PMID:32422326
- Sod2 (superoxide dismutase 2): ISO from CTD PMID:16540396
- Tgfbr2 (transforming growth factor, beta receptor 2): IDA PMID:12957270

Further genes annotated to more specific terms (80):
Abcb1a, Acacb, Ace, Acvr2b, Agt, Agtr1a, Agtr2, Aif1, Alox5, Atm, Bach1, Bche, Bmp2, C3, C4bpa, Capn2, Casp3, Casp8, Casp9, Cat, Cblb, Ccl17, Ccl2, Ccl22, Ccn2,
Cd247, Cd247<em9Mcwi>, Cd274, Cebpa, Cpt1a, Csf1, Eng, Ercc2, Fas, Faslg, Fto, Grk2, Hbb-b1, Hbegf, Hmox1, Ifng, Igf2, Il10, Il13, Il18, Il1b, Il6, Kcnn2, Lcn2, Mapk1,
Mapk3, Mettl14, Mif, Mir143, Mir208a, Mlycd, Nos1, Nos2, Nos3, Nppb, Nrg1, Pcna, Pecam1, Prkaa2, Ptgs1, Ptgs2, Rac1, Rarg, Rnf10, Serpine1, Sftpd, Sirt6, Smad3, Sod1, Tgfb1,
Tlr2, Tnf, Tnfrsf1a, Tp53, Vtn
